# ERKi

Organism: Homo sapiens
Source: Probes & Drugs

Targets (23):
- CDK2 (cyclin dependent kinase 2): biochemical pActivity 6.1
- CDK5 (cyclin dependent kinase 5): biochemical pActivity 5.92
- CDK7 (cyclin dependent kinase 7): biochemical pActivity 6.64
- CLK2 (CDC like kinase 2): biochemical pActivity 6.03
- CLK4 (CDC like kinase 4): biochemical pActivity 6.64
- GRK2 (G protein-coupled receptor kinase 2): biochemical pActivity 6.23
- GRK3 (G protein-coupled receptor kinase 3): biochemical pActivity 6.85
- GSK3A (glycogen synthase kinase 3 alpha): biochemical pActivity 5.78
- GSK3B (glycogen synthase kinase 3 beta): biochemical pActivity 5.78
- HASPIN (histone H3 associated protein kinase): biochemical pActivity 6.89
- LATS2 (large tumor suppressor kinase 2): biochemical pActivity 7.26
- MAPK1 (mitogen-activated protein kinase 1): inhibitor; biochemical pActivity 6.7; cellular pActivity 6.67
- MAPK15 (mitogen-activated protein kinase 15): biochemical pActivity 7.52
- MAPK3 (mitogen-activated protein kinase 3): inhibitor; biochemical pActivity 7.94
- MARK2 (microtubule affinity regulating kinase 2): biochemical pActivity 5.85
- PRKG2 (protein kinase cGMP-dependent 2): biochemical pActivity 6.02
- ROCK1 (Rho associated coiled-coil containing protein kinase 1): biochemical pActivity 5.92
- ROCK2 (Rho associated coiled-coil containing protein kinase 2): biochemical pActivity 5.85
- SGK1 (serum/glucocorticoid regulated kinase 1): biochemical pActivity 6.57
- STK26 (serine/threonine kinase 26): biochemical pActivity 6.06
- TBK1 (TANK binding kinase 1): biochemical pActivity 5.38
- TGFBR2 (transforming growth factor beta receptor 2): biochemical pActivity 7.27
- ULK1 (unc-51 like autophagy activating kinase 1): biochemical pActivity 6.85
